GO term: post-transcriptional regulation of gene expression
Species: Saccharomyces cerevisiae S288C
Database: Gene Ontology annotations
Description: Any process that modulates the frequency, rate or extent of gene expression after the production of an RNA transcript.
Identifier: GO:0010608
Synonyms: posttranscriptional regulation of gene expression
Parent terms: is a regulation of gene expression
Child terms with annotated genes: regulation of translation (193); mRNA localization resulting in post-transcriptional regulation of gene expression (2); regulation of RNA stability (70)
Aspect: biological process
Evidence codes: IBA biological aspect of ancestor; IDA direct assay; IEA electronic annotation

Genes annotated directly (7):
- PUF4 (Puf4p): involved in, IBA; IEA
- PUF6 (Puf6p): involved in, IEA
- RPL7B (60S ribosomal protein uL30 RPL7B): involved in, IDA PMID:40744491
- PAB1 (polyadenylate-binding protein): involved in, IBA
- PES4 (Pes4p): involved in, IBA
- MIP6 (Mip6p): involved in, IBA
- MPT5 (Mpt5p): involved in, IBA; IEA

Further genes annotated to more specific terms (243):
AAT2, AEP1, ASC1, ATP22, ATP25, BSC5, CAF130, CAF20, CAF40, CAM1, CBP3, CBP6, CBS1, CBS2, CBT1, CCR4, CDC33, CDC36, CDC39, CLU1, COA3, COX14, CTH1, CTK1, CTK2,
CTK3, DBP1, DBP2, DCP1, DCP2, DCS1, DCS2, DED1, DEF1, DHH1, DOM34, DPC29, EAF3, EAP1, EBS1, ECM32, EDC1, EDC2, EDC3, EFB1, EFM2, EFM4, EFT1, EFT2, ELP2,
ELP3, ELP4, ELP6, FUN12, GCD1, GCD11, GCD2, GCD6, GCD7, GCN1, GCN2, GCN20, GCN3, GIS2, GLE1, GUF1, HBS1, HEK2, HEL2, HOS2, HPM1, HSF1, IGO1, IGO2, IKI1,
IKI3, IRC3, ITT1, JSN1, KSP1, LOC1, LSM1, LSM2, LSM3, LSM4, LSM5, LSM6, LSM7, LSO2, MBA1, MDG1, MDM38, MGA2, MKT1, MOT2, MRN1, MRPL1, MRPL23, MRX10, MRX4,
MSS51, MTQ1, MTQ2, MTR4, NAB2, NAB6, NAM7, NEW1, NGL1, NGL2, NGL3, NGR1, NOT3, NOT5, NPL3, NST1, OAZ1, PAN2, PAN3, PAP2, PAT1, PBP1, PET111, PET122, PET309,
PET494, PET54, PFK2, PHO92, POP2, PPH21, PPH22, PSK2, PUB1, PUF2, PUF3, RIM4, RKM5, RMD9, RMT2, RPB4, RPB7, RPL16A, RPL16B, RPL5, RPS2, RPS25A, RPS25B, RPS28A, RPS28B,
RPS30A, RPS30B, RPS9B, RRP43, RRP46, RRP6, SBP1, SCD6, SFM1, SKP1, SLF1, SLH1, SMY2, SNF1, SOV1, SRO9, SSC1, SSD1, STM1, SUF16, SUF17, SUF20, SUF23, SUP35, SUP51,
SYH1, tH(GUG)Q, TIF1, TIF2, TIF4631, TIF4632, TIF5, TIS11, tL(UAA)Q, TMA108, TPA1, TPD3, TPK2, TPK3, TRF5, TRL1, TRM9, TUB4, UPF3, VTS1, WHI3, WHI4, XRN1, YDL177C, YGR054W,
YIH1, YML6, YNCA0006C, YNCB0001W, YNCB0005C, YNCB0006W, YNCB0012W, YNCD0001W, YNCD0006W, YNCD0008W, YNCD0019C, YNCD0020W, YNCE0004C, YNCE0005W, YNCE0013W, YNCE0021C, YNCF0008C, YNCG0003C, YNCG0011W, YNCG0025C, YNCG0027W, YNCG0039W, YNCG0043C, YNCG0046W, YNCH0001W,
YNCH0004C, YNCJ0017C, YNCJ0023C, YNCK0004W, YNCK0012C, YNCL0002C, YNCL0049C, YNCM0007C, YNCM0009C, YNCM0020W, YNCN0020C, YNCO0004C, YNCP0009W, YNCP0016W, YNCP0023W, YOR302W, YPR096C, YTA6
